# PMC4147899-supp Btu446 Schacht Supplementary Material Revised final.pdf-7-RUNX1 TR PS1 RUNX1

Organism: Homo sapiens
Source: Enrichr library Rummagene transcription factors
Set type: gene sets mined from supplementary tables of open-access papers
Resource: https://rummagene.com/

Genes (36):
HSF4, DDIT3, STAT5A, RUNX3, EBF1, RUNX1, POU2F2, CEBPB, NFIA, SRF, ZNF143, NFKB1, CREB1, TP73, ETS2, USF1, MEIS1, ARNT, ERG, HIF1A, NR1D1, RORA, FOXO1, FOXF1, KLF5,
NKX2-2, E2F1, TEAD4, PPARGC1A, SP1, TFAP2C, GLI2, NOTCH1, POU3F1, RUNX2, NFATC1

Study: PMC4147899
